Respiratory Failure
Homo sapiens, Enrichr library GeDiPNet 2023

Set type: genes associated with a disease
Resource: http://gedipnet.bicnirrh.res.in/

Genes (172):
BICD2, COL6A1, TRPV4, CHRND, CDC6, ERBB3, UNC13A, PON2, HCCS, PEX6, SON, TAF15, TREM2, MATR3, MUSK, LAMA2, SCN4A, INPP5E, CRYAB, EXOSC8, RNF168, SDHA, LARGE1, CLPB, HADHB,
KLHL41, TTN, KLHL40, CHRNA1, LYRM7, CTSD, LMOD3, ERBB4, TMEM70, DCTN1, AGRN, GATA2, TSFM, SLC25A26, CFAP410, AHCY, CHRNE, POMT1, ACTA1, NDUFB11, FIG4, SARS2, COL13A1, MEGF10, DOK7,
CPT2, COL6A2, ORC4, MGME1, UNC80, PSAP, GLE1, RNU4ATAC, TPM3, UBQLN2, GLT8D1, ACVR1, MTM1, PON1, ATAD1, NBN, ATXN1, NEFH, SURF1, LTBP3, RYR1, HADHA, MAPT, ANXA11, BCHE,
NOTCH2, SMN2, TSEN54, SUCLG1, AGTPBP1, IGHMBP2, SCO2, MICOS13, C9orf72, VAPB, RAPSN, LRP4, ORC1, PON3, DAO, FAM20C, NAXE, DAG1, SLC6A9, NDUFAF2, SLC2A10, POMT2, SLC23A1, NDUFB8, SH2D1A,
COX15, TUFM, OPRM1, MYOT, BOLA3, VCP, SFTPB, SMN1, SQSTM1, NDUFS2, BSCL2, NPC2, FBLN5, IFT80, NKX2-1, NDUFAF3, NEK1, TK2, PLAT, LAMA3, HNRNPA1, CHMP2B, COL6A3, FKRP, GMPPB,
CHCHD10, FUS, IBA57, NEB, OPTN, COX7B, COL12A1, DMD, INVS, GMNN, NFU1, CCNF, MECP2, BCS1L, CHRNB1, UBE3B, ATXN2, LAMC2, CACNA1S, GLS, AK9, COX10, ASCC1, CDT1, IGF1R,
TRH, SOD1, PDYN, PPARGC1A, EPHA4, STAG2, ABCA3, PFN1, LAMB3, TBK1, HTRA2, TBCD, HRAS, CDC45, PRPH, TARDBP, ANG, FLNA, ORC6, IFT81, NDUFS4, OSTM1
